Transmembrane transport: monocarboxylate
Caenorhabditis elegans, WormCat

Genes (6):
- mct-5 (Major facilitator superfamily (MFS) profile domain-containing protein)
- mct-6 (Major facilitator superfamily (MFS) profile domain-containing protein)
- mct-1 (MFS domain-containing protein;Major facilitator superfamily (MFS) profile domain-containing protein)
- mct-3 (Major facilitator superfamily (MFS) profile domain-containing protein)
- mct-4 (MFS domain-containing protein;Major facilitator superfamily (MFS) profile domain-containing protein)
- mct-2 (MFS domain-containing protein;Major facilitator superfamily (MFS) profile domain-containing protein;Monocarboxylate transporter 14)
